GO term: Weibel-Palade body
Species: Macaca mulatta
Database: Gene Ontology annotations
Description: A large, elongated, rod-shaped secretory granule characteristic of vascular endothelial cells that contain a number of structurally and functionally distinct proteins, of which the best characterized are von Willebrand factor (VWF) and P-selectin. Weibel-Palade bodies are formed from the trans-Golgi network in a process that depends on VWF, which is densely packed in a highly organized manner, and on coat proteins that remain associated with the granules. Upon cell stimulation, regulated exocytosis releases the contained proteins to the cell surface, where they act in the recruitment of platelets and leukocytes and in inflammatory and vasoactive responses.
Identifier: GO:0033093
Parent terms: is a clathrin-coated vesicle; is a secretory granule
Aspect: cellular component
Evidence codes: IEA electronic annotation

Genes annotated directly: located in, IEA (4):
- ECE1 (endothelin converting enzyme 1)
- UNC13D (unc-13 homolog D)
- VWF (von Willebrand factor)
- APOLD1 (apolipoprotein L domain containing 1)
